# vps-52

Organism: Caenorhabditis elegans
Source: WormEnrichr library PPI Hubs BioGRID 2018
Set type: interaction partners of the named gene

Genes (19):
- chc-1 (putative clathrin heavy chain 1)
- F54B11.7 (CCHC-type domain-containing protein)
- ifp-1 (Intermediate filament protein ifp-1)
- lst-1 (Lateral signaling target 1 protein)
- memb-1 (Golgi SNAP receptor complex member 2 homolog memb-1)
- memb-2 (Golgi SNAP receptor complex member 2)
- memi-1 (MEiosis-to-MItosis transition associated)
- mig-5 (Segment polarity protein dishevelled homolog mig-5)
- pgap-3 (Post-GPI attachment to proteins factor 3)
- R107.5 (uncharacterized protein)
- rab-6.1 (Ras-related protein rab-6.1)
- rab-6.2 (Ras-related protein rab-6.2)
- syx-16 (t-SNARE coiled-coil homology domain-containing protein)
- syx-5 (Putative syntaxin-5)
- tsct-1 (Protein tsct-1)
- vps-51 (Vacuolar protein sorting-associated protein 51 homolog)
- vps-52 (Vacuolar protein sorting-associated protein 52 homolog)
- vps-53 (Vacuolar protein sorting-associated protein 53 homolog)
- vps-54 (Vacuolar protein sorting-associated protein 54)
